ALG9 (Saccharomyces cerevisiae): relations recorded in curated interaction databases

ALG9 interacts with NAB2 (BioGRID) [PMID 19840948]; SEC62 (IntAct/BioGRID) [PMID 18719252]; SSA2 (IntAct) [PMID 19536198].